# vacuole (GO:0005773)

Organism: Drosophila melanogaster
Source: FlyEnrichr library GO Cellular Component 2018
Set type: genes annotated to a Gene Ontology cellular component

Genes (31):
TP53INP, l(3)72Dr, Ect3, Atg18a, Atg3, Vps16A, Atg8b, Atg14, Sap-r, Cln3, Nprl2, Atg5, Gal, Synj, Nprl3, CG41099, Rab32, Rack1, Nurf-38, Uvrag, Rab11, rush, CG8155, Atg9, ref(2)P,
Aduk, l(3)72Dp, Rab23, Atg8a, Syx17, lqf
